Organism: Mus musculus
Source: MSigDB 2026.2.Mm, GO biological process

Members (679):
Wnt1 Nckap1 Cep20 Dnaaf4 Cpap Ocrl Zfp423 Cdc42ep5 Dnah17 Adamts9 Rfx4 Fmnl3 Mns1 Vcl Asb2 Nrp1 Dnah7c Cep70 Mkks Notch1 Dnah3 Smim27 Rhog Tmem231 Cdk10
Cln3 Meig1 Ift57 Ehd1 Rabl2 Rapgef2 Nphp1 Wasl Rapgef6 Mir34b Ccdc57 Slit2 Micall1 Zmynd10 Msn Hck Rab29 Trappc14 Tctn1 Bin2 Ift52 Cfap54 Cplane1 Snx10 Kctd10
Arhgap24 Cibar1 Rock1 Rcc2 Fam98a Tekt3 Hras Ccdc28b Auts2 2700049A03Rik Twf1 Cep164 Dnaaf3 Enkd1 Cibar2 Evl Sh3pxd2b Rac3 Mapk15 Plek Actr2 Ppp1r9a Tbc1d31 Dnaaf10 Dnah5
Vav2 Mir129-2 Dcdc2a C2cd3 Rabl3 Bbof1 Dnm3 Cdc42ep2 Gap43 Kif27 Ablim2 Disc1 Armc2 Arhgap44 Odad2 Mark4 Lama5 Akap4 Drc1 B3glct Fbxo24 Cfap221 Cep83 Pkhd1 Cntrob
Arhgap35 Fsip2 Emp2 Mir449c Nup85 Cep131 Galnt11 Arhgef4 Mir449a Odad3 Rsph9 Tbc1d32 Srgap2 Nudcd3 Dnah1 Aqp1 Mir449b Stap1 Rap1gap Cdh13 Plek2 Poc1b Tekt1 Celsr3 Ift80
Ndel1 Txndc15 Dnaaf2 Dnah2 Cluap1 Cyfip1 Dock5 Cep126 Yif1b Mapk9 Rab17 Dmtn Dnah7b Ccdc183 Pierce2 Srf Cfap53 Cdc42 Cdc14b Kank1 Il5 Armc9 Ift172 Tbc1d21 Cfap74
Pxn Ccl21a P2ry12 Dnaaf5 Ift46 Spef1 Septin9 Ston1 Pik3r1 Cc2d2a Kit Csnk1d Ehd2 Ttll3 Arhgef5 Luzp1 Fgd3 Dync2i1 Diaph3 Akirin1 Ccdc66 Pibf1 Cfap20 Cnp Dusp23
Dync2h1 Vav3 Ccl21b Gmnc P2rx7 Ttc39c Ccdc103 Arl3 Palm Lpar3 Odf2 Nek1 Drc7 Stk36 Elmod3 Hyls1 Flna Vangl2 Rala Bbs9 Myo1a Bbs5 Nrxn1 Rsph1 Ano6
Lrrc45 Fhdc1 Cspg4 Wwtr1 Farp2 Kcnq1 Tnik Exoc4 Lrrc23 Ccdc63 Sdccag8 Fam149b Dnajb13 Ift88 Rab3ip Crocc Ntn1 Mtor Odad1 Fmr1 Ttyh1 Mylk Plppr5 Rp1 Kcnf1
Abl2 Dynlt2b Ift81 Capzb Nme8 Ahi1 Rilpl1 Pcdh15 Itgb1 Dzip1l Syne1 Stx2 B9d1 Ttll8 Cdc42ep3 Dnai3 Cfap97d1 Hdac4 Cfap46 Gorab Cep290 Dync2i2 Ccdc39 Ulk4 Nme7
Kif2c Fam161a Actr3 Tmem80 Adamts16 Eps8l1 Tgfbr1 Tekt2 Ccl19 Ttbk2 Rac2 Usp9x Itgb4 Rab23 Tesk1 Cfap161 Mphosph9 Jhy Tmem216 Tacstd2 Erich3 Nsun7 Apc Mstn Mks1
Dpysl3 Lrrc46 Plce1 Dcx Shtn1 Trpm2 Ablim3 Iqcn Rilpl2 Cabcoco1 B9d2 Ajuba Ift122 Limk2 Kif3c Odad4 Lima1 Cep350 Espn Sclt1 Eps8l3 Fgd1 Ccr7 Fscn1 Spag17
Cfap61 Cfap47 Arf6 Golph3 Nherf1 Iqcg Whamm Tapt1 Septin7 Ccno Septin2 Lpar1 Bag4 Dnm2 Myo3a Dnal1 Vdac3 Ccp110 Tekt5 Clcn4 Stau2 Mcrs1 Hnf4a Kif2b Frmd7
Ccdc181 Prl2c2 Rab11a Lcp1 Pla2g3 Cep78 Cep120 Aif1l Pqbp1 Fbxw8 Spef2 Arid1b Def8 Bin3 Wdr35 Unc119b Abcc4 Nck2 Mak Bbs4 Nphp3 Cc2d2b Gdi2 Ptpdc1 Gsk3b
Cdkl5 Rho Nme5 Carmil2 Dnmbp Fam110c Adamts20 Spata13 Cfap43 Atp8b1 Twf2 Palld Dnaaf11 Cdkl1 Ssx2ip Pcm1 Sh3bp1 Ccdc40 Ift20 Mir34c Rilp Itga6 Mapk8 Mamdc4 Intu
Csf2 Alpk1 Ift22 Pfn1 Myh10 Dock11 Onecut2 Dnaaf1 Pierce1 Kcnj10 Sh3yl1 Rfx2 Cobl E2f4 Gsn Cfap298 Cfl1 Dynll1 Dync2li1 Dnali1 Parva Kif9 Htt Dbnl Dnai1
Fgd4 Armc12 Arap1 Fgd2 Arhgef26 Ofd1 Ccl5 Ift56 Mien1 Dnaaf6 Arhgef6 Atp6v1d Ndufaf2 Rdx Cep162 Ehd3 Klc3 Abi3 Coro1c Wasf2 Cep128 Clxn Tns3 Ift25 Zmynd12
Cfap58 Elmod1 Rpgrip1 Arl13a Celsr2 Emp3 Ptpn23 Ppp1r35 Lrguk Klhl41 Alms1 Cplane2 Vstm5 Pcnt Tnf Syne2 Dnaaf6rt Cfap70 Rab5a Src Rfx3 Was Tpgs1 Prdx6 Wrap73
Kif24 Ccdc42 Prkcq S1pr2 Inppl1 Bbs2 Kif3b Akt1 Abl1 Baiap2 Cep41 Usp17le Tctn2 Rab34 Tmem237 Ift140 Agrn Ccdc159 Rhoq Cfap57 Arhgef7 Rab10 Ccdc96 Rap2a Tgfb3
Ttc21b Abitram Gfy Dnai2 Carmil1 Stk26 Ccdc15 Cfap410 Rabep2 Tchp Cep135 Mapre1 Aif1 S1pr1 Dnhd1 Gas8 Mettl13 Dbn1 Cfap65 Ubxn10 Gpm6a Podxl Ppp1r9b Spata6 Clrn1
Dnah12 Wasf3 Ro60 Hap1 Anp32a Epha2 Gk2 Rac1 Rp1l1 Dzip1 Bloc1s6 Cep97 Wdr90 Poc1a Cfap157 Cdc42ep1 Rab11b Atg5 Ptpro Axdnd1 Wdr44 Tenm2 Icam1 Ak7 Spag6l
Cfap44 Exoc5 Cfap73 Rsph4a Ift43 Hydin Evi5l Cby1 Wdr11 Rab8a Ttll1 Ezr Saxo1 Pip5k1a Atp7a Snap29 Spaca9 Ttc8 Eps8l2 Rbx1 Arf4 Ccdc38 Eps8 Kctd17 Atxn10
Gm14137 Daw1 Plxnb3 Foxj1 Cav1 Ube2b Ccdc146 Nlgn1 Togaram1 Iqcb1 Fnbp1l Fer Tbc1d30 Cfap206 Brk1 Hrg Tmem107 Plekhm1 Tbc1d7 Emp1 Dnah7a Cep89 Hsp90aa1 Ttll5 Abi2
Parvb Fbf1 Ripor2 Wdr19 Bbs1 Traf3ip1 Ppp1r16b Fsip1 Cttn Ablim1 Tmem17 Cfap100 Dtnbp1 F2rl1 Ccdc88a Dnai4 Avil Stil Iqub Rhod Tctn3 Marchf7 Fuz Pfn4 Tekt4
Atmin Dctn1 Pfn2 Trim32 Cd2ap Inpp5e Inpp5k Nck1 Yap1 Daam2 Cdc14a Vasp Macir Pdcl2 Cep250 Anln Odf2l Mcidas Ccdc188 Bbs10 Asap1 Cdc42ep4 Ccdc13 Misfa Arl13b
Sh2b1 Ehd4 Qrich2 Plk4 4933427D14Rik Rpgr Prickle1 Tmem67 Rhoa Cfap119 Ift27 Zmynd8 Rsph6a Pdgfrb Rpgrip1l Cep19 Rab11fip3 Cul3 Tmem138 Atg3 Neurl1a Bbip1 Kif3a Noto Dnah8
Myo10 Atp6v0d1 Arhgef2 Spag16 Ccdc113 Hoatz Actn2 Ift70b Pmp22 Cfap69 Cilk1 Cyld Entr1 Ift74 Onecut1 Myo3b Nsf Ccdc65 Ttc12 Wdpcp Prkcd Bbs7 Arl6 Kif2a Spag1
Ephb2 Mycbpap Arpc2 Cfap91

Gene set: GOBP_CELL_PROJECTION_ASSEMBLY
cell projection assembly
Exact source: GO:0030031
